TG(15:0/22:5(7Z,10Z,13Z,16Z,19Z)/20:4(8Z,11Z,14Z,17Z))
Homo sapiens, Harmonizome dataset HMDB Metabolites of Enzymes

Link: http://www.hmdb.ca/metabolites/HMDB43767
Set type: metabolite
Association: protein-metabolite associations by manual literature curation
Measurement: association by literature curation

Genes (34):
- APOA1 (apolipoprotein A1)
- APOA4 (apolipoprotein A4)
- APOA5 (apolipoprotein A5)
- APOB (apolipoprotein B)
- APOC3 (apolipoprotein C3)
- APOE (apolipoprotein E)
- CD36 (CD36 molecule (CD36 blood group))
- CEL (carboxyl ester lipase)
- CES1 (carboxylesterase 1)
- CETP (cholesteryl ester transfer protein)
- CPT1A (carnitine palmitoyltransferase 1A)
- CPT1B (carnitine palmitoyltransferase 1B)
- CPT2 (carnitine palmitoyltransferase 2)
- DGAT1 (diacylglycerol O-acyltransferase 1)
- DGAT2 (diacylglycerol O-acyltransferase 2)
- LIPA (lipase A, lysosomal acid type)
- LIPC (lipase C, hepatic type)
- LIPE (lipase E, hormone sensitive type)
- LIPF (lipase F, gastric type)
- LIPG (lipase G, endothelial type)
- LPL (lipoprotein lipase)
- MGLL (monoglyceride lipase)
- MOGAT1 (monoacylglycerol O-acyltransferase 1)
- MOGAT2 (monoacylglycerol O-acyltransferase 2)
- MOGAT3 (monoacylglycerol O-acyltransferase 3)
- MTTP (microsomal triglyceride transfer protein)
- P4HB (prolyl 4-hydroxylase subunit beta)
- PLB1 (phospholipase B1)
- PNLIP (pancreatic lipase)
- PNLIPRP1 (pancreatic lipase related protein 1)
- PNLIPRP2 (pancreatic lipase related protein 2 (gene/pseudogene))
- PNPLA3 (patatin like domain 3, 1-acylglycerol-3-phosphate O-acyltransferase)
- PNPLA4 (patatin like domain 4, phospholipase and triacylglycerol lipase)
- SLC27A1 (solute carrier family 27 member 1)
